Organism: Homo sapiens
Source: Harmonizome dataset CCLE Cell Line Proteomics
Set type: cell line
Association: gene-cell line associations by differential expression of genes across cell lines
Measurement: protein expression by mass spectrometry

Genes (333):
RAF1, WDR81, ABCB4, FMR1, NCOA2, CAPZA2, ARF5, ADAT1, GOPC, LPIN3, KIF20B, KHDRBS3, IL1RAP, STAT2, A2M, PRKCQ, STK39, MCC, TNNI3K, TDRD7, GOSR2, CPM, NUDT14, ZBED1, CRYZL1,
NAA20, MUC13, SORBS3, TTC4, MAP2K4, BROX, MBTPS2, SLC39A6, VPS72, SCCPDH, MRPL42, HEATR3, FLRT3, PLD1, CIAO2A, CRYBG2, ACSS1, LAPTM4B, FBXO6, ST14, TSEN34, CACNA2D1, GNG12, STRBP, MRPL54,
SPINT1, HIRA, XRCC4, GSDMD, CDS2, RASA2, CNOT8, DCAF13, TBC1D10A, GNE, IFIT1, BRD7, KRT72, U2SURP, SLC25A5, AMACR, PPP2R5A, TMEM160, OSBPL5, SLTM, STC1, SELENOO, ACSM3, ANAPC11, MCM3,
TEX10, GLIPR2, FAM234B, BIN3, PRDX3, CYLD, ZNF428, ZNF282, FAM117A, ZFYVE21, POLR2A, MLEC, DDX1, ZDHHC6, COMMD3-BMI1, EIF4G3, PYGL, RESF1, SIVA1, OTUD6B, PPP4R2, MIEN1, TMT1A, UBAP2L, PHKG2,
RSU1, PA2G4, RPS6KA5, IRAK1, CMPK2, ASF1B, RCC1L, LGALS3BP, LRRC8E, HIBCH, TTC9C, HSPA4, NCKIPSD, SECISBP2L, FHIP2A, TCEA1, SRF, PCNX3, ARL2BP, VTA1, RBM12B, RNF167, CTSC, TPM4, NFRKB,
CNP, SCRN2, SFSWAP, RNF5, APOA1, RPA2, ISCA1, CFB, MTFR1, TPT1, HINT1, SOX4, ZHX1, UGDH, STX18, RHBDD2, RRP1B, TBCEL, ATP5MC2, RTKN, TRADD, SELENOT, NOTCH1, PMF1, SYTL5,
DYNLT3, XPO7, CLSTN1, ANP32E, TDP1, MAPK14, AK5, NR2F2, SFXN3, MPP1, CSNK1E, SLC6A2, HBS1L, AGPAT5, KDM2A, VPS36, NELL2, ZYX, CGN, MACC1, MTFMT, NUP205, MRPL13, MACROH2A2, RANBP3,
MRPS17, FAR1, RAB10, STX17, BICRA, BTN3A2, THAP4, NCS1, GUF1, PICALM, PURA, ITGBL1, YAF2, LRATD2, UTP20, BRCA2, NDC1, P4HA1, PSMG4, PSMD4, ITPRIP, TP63, FEM1B, PRRC2A, SNX33,
MARS2, POLDIP3, SRPRA, CNNM3, RC3H2, COX19, SUCLG1, SERINC3, TPD52L1, L3MBTL2, EPS15, RAB9A, PGAM5, IFRD1, PRDX2, SMARCC2, NCOA3, PRC1, DLG3, CAD, TRMT1, OTUD4, GYG1, MTUS1, EIF4A1,
EDF1, RACK1, SCN11A, TANC2, GMFB, TTPAL, JMJD1C, HSPA4L, SNTB1, NOC3L, FHL3, AP2M1, NELFCD, SEMA3C, ZFYVE16, DUSP23, TANC1, SH3D19, ARID2, SLC12A9, RTN1, PHKA1, EPHX2, SPRY2, MRPL40,
EZR, C1orf174, POLE, CAMK2G, MKRN1, ATXN2L, ICA1, PACS1, ACSL1, SH3KBP1, KHDRBS1, WASL, NADSYN1, SPTAN1, PABIR1, SON, HMBS, PRP4K, TGFBI, ARF6, NUSAP1, RAD9A, NUP98, ABR, SHANK2,
SCRIB, EPS8, NIFK, CIRBP, SRPRB, TOM1, TYW5, NUMB, MSLN, MSH3, MSI2, ACBD3, ARPIN, PPP1R11, VPS37B, THUMPD2, KRT17, CLSPN, ACLY, RPL15, UAP1L1, RRP12, KIF20A, CDH17, DNAJC14,
RAB5B, DDX3Y, AACS, CD2AP, TBC1D13, SUN2, PIP4K2A, CEP170B, NUP153, GLDC, SSR4, NT5C, TOMM34, PSMD2, SAFB2, REV1, PZP, CYB561, NEDD4, GINS1, RASA1, CDKN2AIP, ARHGEF2, GNPAT, RAE1,
ASAH1, SIRAL2, IFT57, HADHA, NDUFAF5, S100P, GPX2, WDR44

Gene list: NCIH522_LUNG
Lung Adenocarcinoma cell line (Cancer Cell Line Encyclopedia)
Link: https://depmap.org/portal/cell_line/NCIH522_LUNG
